# TG(22:4(7Z,10Z,13Z,16Z)/22:5(4Z,7Z,10Z,13Z,16Z)/22:6(4Z,7Z,10Z,13Z,16Z,19Z))

Organism: Homo sapiens
Source: Harmonizome dataset HMDB Metabolites of Enzymes
Set type: metabolite
Association: protein-metabolite associations by manual literature curation
Measurement: association by literature curation

Genes (34):
- APOA1 (apolipoprotein A1)
- LPL (lipoprotein lipase)
- SLC27A1 (solute carrier family 27 member 1)
- PNLIPRP2 (pancreatic lipase related protein 2 (gene/pseudogene))
- PLB1 (phospholipase B1)
- P4HB (prolyl 4-hydroxylase subunit beta)
- CPT1B (carnitine palmitoyltransferase 1B)
- MOGAT1 (monoacylglycerol O-acyltransferase 1)
- APOA4 (apolipoprotein A4)
- LIPG (lipase G, endothelial type)
- PNLIPRP1 (pancreatic lipase related protein 1)
- CPT2 (carnitine palmitoyltransferase 2)
- DGAT2 (diacylglycerol O-acyltransferase 2)
- LIPA (lipase A, lysosomal acid type)
- APOE (apolipoprotein E)
- APOB (apolipoprotein B)
- DGAT1 (diacylglycerol O-acyltransferase 1)
- CPT1A (carnitine palmitoyltransferase 1A)
- PNPLA3 (patatin like domain 3, 1-acylglycerol-3-phosphate O-acyltransferase)
- MTTP (microsomal triglyceride transfer protein)
- APOC3 (apolipoprotein C3)
- APOA5 (apolipoprotein A5)
- PNPLA4 (patatin like domain 4, phospholipase and triacylglycerol lipase)
- CETP (cholesteryl ester transfer protein)
- PNLIP (pancreatic lipase)
- CEL (carboxyl ester lipase)
- CD36 (CD36 molecule (CD36 blood group))
- MOGAT3 (monoacylglycerol O-acyltransferase 3)
- LIPF (lipase F, gastric type)
- CES1 (carboxylesterase 1)
- MOGAT2 (monoacylglycerol O-acyltransferase 2)
- LIPE (lipase E, hormone sensitive type)
- LIPC (lipase C, hepatic type)
- MGLL (monoglyceride lipase)

Link: http://www.hmdb.ca/metabolites/HMDB54845
